Organism: Homo sapiens
Source: Enrichr
Each entry lists genes associated with a disease.

## Familial intrahepatic cholestasis of pregnancy
Genes: ABCB4, ABCB11, ATP8B1, NR1H4, TNF, VCAM1

## Familial juvenile gout
Genes: MUC1, SLC22A6, HSPA5, HNF1B, UMOD, KCNJ1

## Familial meningioma
Genes: SMARCE1, SUFU, NF2, NF1, PDGFB, PTEN, MN1

## Familial migraine
Genes: CSNK1D, KCNA3, HTR1B, ATP1A2, KCNK18, SCN1A, SLC4A4

## Familial neurocardiogenic syncope
Genes: ACE, NLRP3, GNAS, TNF, MBL2

## Familial pulmonary arterial hypertension
Genes: ACVRL1, BMPR2, CAV1, EIF2AK4, ENG, KCNK3, SMAD9, TBX4

## Familial renal cell carcinoma
Genes: FLCN, BAP1, VHL, PTEN, TSC1, FHIT, SDHB

## Familial restrictive cardiomyopathy (disorder)
Genes: TNNT2, TNNI3, FLNC, TTN, MYPN, MYH7

## Familial ventricular tachycardia
Genes: RYR2, RYR1, CASQ2, TECRL, GNAI2, CALM1

## Fat redistribution
Genes: AR, CRP, IL6, RBP4, APOC3, APOE

## Fatal Familial Insomnia
Genes: PRDX2, PRNP, ABCB6, PRL, C4BPA, CARD14, GFAP, GH1

## Fatigability
Genes: ACHE, CYP2D6, ADGRE5, ATP2A1, IGF2, SOD1

## Fatty acids abnormal
Genes: KCNJ11, ABCC8, HNF1A, HNF4A, UCP2

## Fatty replacement of skeletal muscle
Genes: MYOT, FLAD1, ITGA7, GNE, SQSTM1

## Feeling despair
Genes: PER2, HTR7, BDNF, HOMER1, USP46, HTR1A, S100B

## Feeling powerless
Genes: REM1, NANOS3, NOS3, SETDB1, HTR1B, HTR3B, FBN1, SGK1

## Felty Syndrome
Genes: TRBV20OR9-2, EEF1A1, FAS, B3GAT1, HLA-A, HLA-DRB1, RBM45

## Female Pseudohermaphroditism
Genes: AR, GRIP1, INSR, CD96, FRAS1, FREM2, NR3C1, CYP19A1

## Fenestration (morphologic abnormality)
Genes: MEF2C, PRKCSH, FLT4, ELN, VHL, VEGFA

## Fetal Cerebral Ventriculomegaly
Genes: CCDC88C, THAS, SIN3A, HYDIN, IFT122, CRPPA

## Fetal Diseases
Genes: CHUK, DEFA3, PRSS8, DEFA1, BPI, BCS1L, S100A9, S100A8

## Fetal Hypoxia
Genes: IGFBP1, MIR20B, NOS3, BDNF, MIR373, MIR21, VEGFA

## Fetal Membranes, Premature Rupture
Genes: LMNA, RELA, PLOD1, ADAMTS2, NFKB1, ZMPSTE24, ATP6V0A2

## Fetal hydantoin syndrome
Genes: CREBBP, MECP2, RECQL4, SRCAP, ENOSF1

## Fetid chronic bronchitis
Genes: CXCL10, CXCL8, IL1B, IL6, IFNG, CAMP

## Fetus or newborn affected by alcohol transmitted via placenta or breast milk
Genes: ADH1B, C20orf181, AKR1A1, ADNP, PQBP1, VIP

## Fibrocalculous pancreatic diabetes
Genes: REG1A, INSR, CRISPLD2, SPINK1, HLA-DQA2

## Fibrocystic Disease of Pancreas
Genes: TGFB1, SCNN1G, DCTN4, SCNN1B, SCNN1A, TNFRSF1A, CFTR

## Fibromatosis, Abdominal
Genes: ERVK-11, APC, KIT, CTNNB1, ERVK-9, ERVK-19

## Fibrosis of bile duct
Genes: ABCB4, HGF, PDGFB, TRPS1, TIMP1, EGFR

## Fibrous bands
Genes: SDS, MMP1, SARDH, BAX, BCL2, SDHB

## Fibrous histiocytoma of tendon sheath
Genes: AR, CSF1R, NTRK1, CSF2, CSF1

## Fibular aplasia
Genes: TBX15, FLNA, WNT7A, FLNB, GDF5, LMBR1, AMER1, BMPR1B

## Fibular bowing
Genes: SLC34A3, CYP27B1, VDR, CLCN5, CYP2R1, FGFR3, PHEX

## Fingernail dysplasia
Genes: NXN, GJA1, LRP4, ROR2, SOST, TFAP2A, TP63

## Finnish congenital nephrotic syndrome
Genes: NPHS1, APLP1, NPHS2, TREH, AFP, ALG1

## First degree atrioventricular block
Genes: DMPK, GJA1, GJA5, GPD1L, TBX5

## Flat Ductal Epithelial Atypia of the Breast
Genes: RASSF1, TMEFF2, PIK3CA, PDCD4, PTEN, MIR21

## Flat forehead
Genes: RECQL4, LRP5, CHST14, TWIST1, KCNH1, FGFR2

## Flattening of facial bones
Genes: LMNA, CEP120, DYM, ZMPSTE24, FIG4


Collection: DisGeNET
